Disease: Glycogen storage disease, type IX
Species: Homo sapiens
Database: DisGeNET, all sources
UMLS: C0268147
Class: Disease or Syndrome

Score 0.1 to 0.3 (2):
PHKB PHKA2

Score below 0.1, mostly text-mined (12):
PHKG2 PHKA1 APRT G6PC1 MFAP1 BTD CALM3 COX8A GPT PYGL XIC PRKAG2
